GO term: adenylate cyclase-activating adrenergic receptor signaling pathway
Species: Xenopus tropicalis
Database: Gene Ontology annotations
Description: An adenylate cyclase-activating G protein-coupled receptor signaling pathway initiated by a ligand binding to an adrenergic receptor on the surface of the target cell, and ending with the regulation of a downstream cellular process.
Identifier: GO:0071880
Synonyms: activation of adenylate cyclase activity by adrenergic receptor signalling pathway; adrenergic receptor, adenylate cyclase activating pathway; adrenergic receptor, adenylyl cyclase activating pathway
Parent terms: is a adenylate cyclase-activating G protein-coupled receptor signaling pathway; is a adrenergic receptor signaling pathway
Aspect: biological process
Evidence codes: IBA biological aspect of ancestor

Genes annotated directly: involved in, IBA (20):
- adra1a (adrenoceptor alpha 1A)
- adra1b (adrenoceptor alpha 1B)
- adra1d (adrenoceptor alpha 1D)
- adrb1 (adrenoceptor beta 1)
- adrb2 (adrenoceptor beta 2)
- drd1 (dopamine receptor D1)
- drd1c (D(1C) dopamine receptor)
- drd5 (dopamine receptor D5)
- hrh3 (histamine receptor H3)
- hrh4.b2 (histamine receptor H4 gene b2)
- hrh4.g2 (histamine receptor H4 gene g2)
- htr1a (5-hydroxytryptamine (serotonin) receptor 1A, G protein-coupled)
- htr1b (5-hydroxytryptamine (serotonin) receptor 1B, G protein-coupled)
- htr1d (5-hydroxytryptamine (serotonin) receptor 1D, G protein-coupled)
- htr4 (5-hydroxytryptamine (serotonin) receptor 4, G protein-coupled)
- htr5a (5-hydroxytryptamine (serotonin) receptor 5A, G protein-coupled)
- LOC100490372 (octopamine receptor)
- LOC100498398 (histamine H3 receptor)
- LOC116411706 (histamine H3 receptor-like)
- LOC116412276
